endocytosis
Saccharomyces cerevisiae S288C, Gene Ontology annotations

A cellular process in which cells take up external materials or membrane constituents by the invagination of a part of the plasma membrane to form a new membrane-bounded vesicle.

Identifier: GO:0006897
Synonyms: endocytic import into cell; vesicle endocytosis
Parent terms: is a import into cell
Child terms with annotated genes: receptor-mediated endocytosis (15); ubiquitin-dependent endocytosis (12); vesicle scission involved in endocytosis (1)
Aspect: biological process
Evidence codes: IBA biological aspect of ancestor; IDA direct assay; IEA electronic annotation; IGI genetic interaction; IMP mutant phenotype; IPI physical interaction; ISS sequence or structural similarity; NAS non-traceable author statement; TAS traceable author statement

Genes annotated directly (77):
- ACT1 (actin): involved in, IMP PMID:8590801; IBA
- ALY1 (Aly1p): involved in, IMP PMID:23824189
- ARC35 (Arc35p): involved in, IEA
- ARF3 (Arf family GTPase ARF3): involved in, IGI with SLA1 PMID:18208507; IMP PMID:18208507
- ARL1 (Arf family GTPase ARL1): involved in, IMP PMID:12052896
- ARV1 (sterol homeostasis protein ARV1): involved in, IMP PMID:15173322
- BPH1 (Bph1p): involved in, IMP PMID:35343566
- BRE4 (Bre4p): involved in, IMP PMID:11378903
- BZZ1 (Bzz1p): involved in, IGI with MYO5 PMID:16231105; IBA
- CDC50 (aminophospholipid translocase regulatory protein CDC50): involved in, IGI with ERG3 PMID:16195350
- CHC1 (clathrin heavy chain): involved in, IDA PMID:16643280; IMP PMID:16643280; IMP PMID:27062026
- CLC1 (clathrin light chain CLC1): involved in, IDA PMID:16643280; IMP PMID:16643280; IPI with SLA2 PMID:16643280
- CMD1 (calmodulin): involved in, NAS PMID:16824951; IMP PMID:27093085
- COF1 (cofilin): involved in, IMP PMID:22553351
- COS10 (Cos10p): involved in, IMP PMID:11378903
- DNF1 (aminophospholipid-translocating P4-type ATPase DNF1): involved in, IGI with DRS2 PMID:12631737; IGI with DNF2 PMID:12631737; IMP PMID:12631737; IEA
- DNF2 (aminophospholipid-translocating P4-type ATPase DNF2): involved in, IGI with DRS2 PMID:12631737; IGI with DNF1 PMID:12631737; IMP PMID:12631737; IEA
- DOA4 (ubiquitin-specific protease DOA4): involved in, IMP PMID:9119204
- DRS2 (aminophospholipid-translocating P4-type ATPase DRS2): involved in, IGI with DNF1 PMID:12631737; IGI with DNF2 PMID:12631737; IGI with ERG3 PMID:16195350
- EDE1 (Ede1p): involved in, IMP PMID:10954428; IBA
- END3 (End3p): involved in, NAS PMID:11739778; IMP PMID:8380177; IEA; IBA
- ENT1 (epsin): involved in, IMP PMID:10449404; IBA; IEA
- ENT2 (epsin): involved in, IMP PMID:10449404; IBA; IEA
- ENT4 (Ent4p): involved in, IBA; ISS PMID:10449404
- FEN2 (Fen2p): involved in, IMP PMID:15020461
- FTH1 (Fth1p): involved in, IMP PMID:11378903
- GTS1 (Gts1p): involved in, IMP PMID:17449140
- GVP36 (Gvp36p): involved in, IMP PMID:18156177
- HES1 (oxysterol-binding protein related protein HES1): involved in, IGI with SWH1 PMID:15173322; IGI with OSH7 PMID:15173322; IGI with OSH3 PMID:15173322; IGI with OSH6 PMID:15173322; 3 more
- JJJ1 (Jjj1p): involved in, IMP PMID:11378903
- KES1 (oxysterol-binding protein KES1): involved in, IGI with SWH1 PMID:15173322; IGI with OSH7 PMID:15173322; IGI with OSH3 PMID:15173322; IGI with OSH6 PMID:15173322; 3 more
- LDB17 (Ldb17p): involved in, IMP PMID:19506040; IBA
- LSB5 (Lsb5p): involved in, IGI with YSC84 PMID:12388763; IEA; IBA
- LSP1 (lipid-binding protein LSP1): involved in, IMP PMID:16496001; IEA
- MON2 (Mon2p): involved in, IMP PMID:12052896
- MSB3 (Rab GTPase-activating protein MSB3): involved in, IMP PMID:22593206; IPI with VPS21 PMID:22593206
- MYO3 (myosin 3): involved in, TAS PMID:10652251; NAS PMID:16824951; IBA
- MYO5 (myosin 5): involved in, IMP PMID:16824951; NAS PMID:16824951; IBA
- NEO1 (aminophospholipid-translocating P4-type ATPase NEO1): involved in, IMP PMID:15314152; IBA
- OSH2 (oxysterol-binding protein related protein OSH2): involved in, IGI with SWH1 PMID:15173322; IGI with OSH7 PMID:15173322; IGI with OSH3 PMID:15173322; IGI with OSH6 PMID:15173322; 4 more
- OSH3 (oxysterol-binding protein related protein OSH3): involved in, IGI with SWH1 PMID:15173322; IGI with OSH7 PMID:15173322; IGI with OSH6 PMID:15173322; IGI with OSH2 PMID:15173322; 4 more
- OSH6 (oxysterol-binding protein OSH6): involved in, IGI with SWH1 PMID:15173322; IGI with OSH7 PMID:15173322; IGI with OSH3 PMID:15173322; IGI with OSH2 PMID:15173322; 4 more
- OSH7 (oxysterol-binding protein related protein OSH7): involved in, IGI with SWH1 PMID:15173322; IGI with OSH3 PMID:15173322; IGI with OSH6 PMID:15173322; IGI with OSH2 PMID:15173322; 4 more
- PAN1 (actin cytoskeleton-regulatory complex protein PAN1): involved in, NAS PMID:11739778; IMP PMID:8978817; IBA; IEA
- PIK1 (1-phosphatidylinositol 4-kinase): involved in, IMP PMID:10930462
- PIL1 (lipid-binding protein PIL1): involved in, IMP PMID:16496001; IEA
- PKH1 (serine/threonine protein kinase PKH1): involved in, IMP PMID:11807089
- RCY1 (Rcy1p): involved in, IMP PMID:10769031; IMP PMID:11378903
- ROY1 (Roy1p): involved in, IGI with VPS21 PMID:21389113
- RVS161 (amphiphysin-like protein RVS161): involved in, IMP PMID:8590801; IEA; IBA
- RVS167 (amphiphysin): involved in, IMP PMID:27093085; IMP PMID:8590801; IEA; IBA
- SDS24 (Sds24p): involved in, IMP PMID:11378903
- SLA1 (cytoskeletal protein-binding protein SLA1): involved in, NAS PMID:11739778; IMP PMID:11940605; IMP PMID:17363896; IBA; 1 more
- SLA2 (Sla2p): involved in, IMP PMID:8380177; IEA; IBA
- SLG1 (Slg1p): involved in, IMP PMID:30361468
- SLM6 (Slm6p): involved in, IMP PMID:11378903
- SNC1 (SNAP receptor SNC1): involved in, IMP PMID:11029060; NAS PMID:9427746; IEA
- SNC2 (SNAP receptor SNC2): involved in, IGI with SNC1 PMID:11029060; NAS PMID:9427746; IEA
- SUR7 (Sur7p): involved in, IMP PMID:16496001; IBA
- SVL3 (Svl3p): involved in, IMP PMID:9751732
- SWH1 (oxysterol-binding protein related protein SWH1): involved in, IGI with OSH7 PMID:15173322; IGI with OSH3 PMID:15173322; IGI with OSH6 PMID:15173322; IGI with OSH2 PMID:15173322; 4 more
- SYP1 (Syp1p): involved in, IDA PMID:39316607
- TLG1 (Tlg1p): involved in, IMP PMID:9427746; NAS PMID:9427746
- TLG2 (t-SNARE syntaxin TLG2): involved in, IMP PMID:9427746; NAS PMID:9427746
- VMA3 (H(+)-transporting V0 sector ATPase subunit c): involved in, IMP PMID:2145283
- VPS1 (dynamin-like GTPase VPS1): involved in, IGI with RVS167 PMID:20841380; IMP PMID:20841380; IMP PMID:26478779; IBA
- VPS21 (Rab family GTPase VPS21): involved in, IMP PMID:8163546; IBA
- VPS33 (tethering complex ATP-binding subunit VPS33): involved in, IMP PMID:15047864
- VRP1 (Vrp1p): involved in, IMP PMID:8590801; IMP PMID:9742397
- VTI1 (v-SNARE protein VTI1): involved in, NAS PMID:9427746
- WHI2 (Whi2p): involved in, IMP PMID:15020461
- YAP1801 (Yap1801p): involved in, IPI with PAN1 PMID:9531549; IEA
- YAP1802 (Yap1802p): involved in, IPI with PAN1 PMID:9531549; IEA
- YPT52 (Rab family GTPase YPT52): involved in, IMP PMID:8163546
- YPT53 (Rab family GTPase YPT53): involved in, IMP PMID:8163546; IBA
- YPT7 (Rab family GTPase YPT7): involved in, IMP PMID:1473149
- YSC84 (Ysc84p): involved in, IGI with LSB5 PMID:12388763

Genes annotated directly: involved in, IBA (11):
- APL1 (Apl1p)
- APL2 (Apl2p)
- APL6 (AP-3 complex subunit beta)
- CDC42 (Rho family GTPase CDC42)
- ENT5 (Ent5p)
- FMP45 (Fmp45p)
- IRS4 (Irs4p)
- MYO2 (myosin 2)
- MYO4 (myosin 4)
- VPS34 (phosphatidylinositol 3-kinase VPS34)
- YNL194C (uncharacterized protein)

Complexes and other annotated entities (5):
- Endosomal SNARE complex TLG2-VTI1-TLG1-SNC2: involved in, NAS PMID:9427746
- Endosomal SNARE complex TLG2-VTI1-TLG1-SNC1: involved in, NAS PMID:9427746
- Myosin class I complex, MYO3 variant: involved in, NAS PMID:16824951
- Myosin class I complex, MYO5 variant: involved in, NAS PMID:16824951
- PAN1 actin cytoskeleton-regulatory complex: involved in, NAS PMID:11739778

Further genes annotated to more specific terms (18):
- ALY2 (Aly2p)
- APL3 (Apl3p)
- APM4 (Apm4p)
- ART10 (Art10p)
- ART5 (Art5p)
- BUL1 (ubiquitin-ubiquitin ligase BUL1)
- CSR2 (Csr2p)
- ECM21 (Ecm21p)
- LDB19 (Ldb19p)
- RIM8 (Rim8p)
- ROD1 (Rod1p)
- ROG3 (Rog3p)
- RSP5 (NEDD4 family E3 ubiquitin-protein ligase)
- SSA1 (Hsp70 family ATPase SSA1)
- SWA2 (auxilin-like protein SWA2)
- UBX3 (clathrin-mediated endocytosis regulator UBX3)
- YHC3 (amino acid transporter YHC3)
- YPP1 (Ypp1p)
